Organism: Homo sapiens
Source: Enrichr library GWAS Catalog 2025
Set type: genes mapped to variants associated with a trait
Resource: https://www.ebi.ac.uk/gwas

Genes (10):
ABRAXAS2 EEF1AKMT2 FAM53B FBXW8 HRK LEMD3 MSRB3 RNFT2 TESC WIF1

Gene list: HIPPOCAMPAL SUBFIELD CA1 VOLUME
